ARNT2 (aryl hydrocarbon receptor nuclear translocator 2)
Homo sapiens, TFLink, small- and large-scale evidence

Targets (601):
ABCB8, ABCC10, ABCC3, ABCF2, ACAD9, ACBD3, ACIN1, ACOX1, ACOX3, ACSS2, ACTR8, AFF1, AHI1, AK3, ALKBH6, ALKBH7, ANKHD1, ANKHD1-EIF4EBP3, ANKRD18A, ANKS1A, AOPEP, AP1S3, AP3M2, AP4M1, APEX1,
APPBP2, AREL1, ARFIP1, ARID2, ARIH2, ARPC5, ARV1, ASCC2, ASCC3, ASH2L, ATAD2B, ATF7, ATF7-NPFF, ATF7IP, ATM, ATP10B, ATP5F1C, ATP5MC2, ATP6V1B2, ATP8B1, AUP1, B3GAT3, B9D1, BBC3, BBOF1,
BCAS3, BLOC1S3, BRIP1, C12orf76, C14orf119, C19orf47, C19orf48P, C2CD3, C8G, CAAP1, CACNA2D4, CALR, CAPN10, CARNMT1, CARS2, CASP9, CATSPERG, CC2D1B, CCDC125, CCDC142, CCDC146, CCDC25, CCM2, CCND2, CCT6B,
CCZ1B, CD274, CD44, CD55, CDC7, CDC73, CDCA7L, CDV3, CENPM, CEP131, CEP152, CEP164, CEP350, CEP44, CERT1, CFAP68, CFAP69, CHD8, CHEK1, CIC, CITED2, CLCN3, CLCN6, CNBD2, CNTLN,
CNTROB, COA6, COMMD1, COMMD10, COPS7A, COQ10A, COQ5, COQ6, CORO7, COX20, COX6A1, CPLANE2, CPSF2, CREB3, CREBL2, CSF1, CSNK1D, CTDSP2, CTR9, CTU1, CUL5, CYP51A1, DAB1, DAG1, DBT,
DCAF17, DCP1B, DDX1, DDX21, DDX46, DELE1, DEPDC4, DERL2, DESI2, DHDH, DHPS, DNAJA3, DNAJB1, DNAJC16, DNAJC21, DNAL1, DPCD, DPY19L4, DSE, DTWD1, DTWD2, DUSP10, DUSP19, DXO, DYNLL1,
DYRK2, EAF2, EDC3, EDEM2, EFCAB14, EHBP1, EHD4, EHF, EIF2A, EIF3K, EIF4A1, EIF6, ELL, EMC10, EMC6, EMG1, ENC1, ENKUR, ENPP3, EPHA1, ERCC1, ERI2, ETFBKMT, EXOC6B, EXOSC2,
FAM117B, FAM227B, FANCE, FARP2, FAS, FAU, FBXL17, FBXL5, FBXO33, FBXO45, FBXO8, FBXW5, FCF1, FDXACB1, FKBP2, FMN1, FRMD5, FUCA1, FUT8, FXR2, G3BP1, G3BP2, GABARAP, GARIN5A, GATAD2A,
GBF1, GCLC, GCNT3, GMCL1, GNAI3, GNB2, GOSR1, GSE1, GSTCD, GSTZ1, GTF2H4, GUK1, GYS1, H4C1, HACD1, HAGH, HAPSTR1, HARS1, HARS2, HAUS2, HAUS8, HECTD4, HELQ, HEXA, HEXIM1,
HMBOX1, HMOX1, HNMT, HNRNPC, HNRNPD, HNRNPK, HSD17B12, HSPA9, HSPBAP1, HTRA2, HYKK, IFNGR1, IFRD2, ILF3, IMPDH2, ING1, INIP, INTS12, INTS5, INTS9, IP6K2, IQCB1, IQCC, IQGAP3, ITFG2,
ITGB1, ITPKA, KBTBD4, KCNK1, KDM4C, KIAA0319L, KIF3A, KIN, KLC4, KLHL20, KLHL7, KNSTRN, KPNA3, KRABD2, KRT8, LDHA, LIN7C, LPCAT3, LRP6, LRRC57, LRRC59, LSM8, LTAP1, MAN2A2, MAP4K1,
MAPK7, MAST4, MBD2, MCEE, MCFD2, MCM7, MDP1, MED1, MED23, MED29, MEMO1, METTL13, METTL8, MFSD11, MIPEP, MIS12, MLF2, MORF4L2, MORN1, MPHOSPH10, MPND, MRM1, MRPL16, MRPL18, MRPL19,
MRPL2, MRPL21, MRPL32, MRPL35, MRPL49, MRPL57, MRPS15, MRPS18C, MRPS31, MRRF, MSH5, MSL2, MSMP, MTERF3, MTFR1L, MTHFR, MVK, MXI1, MYCBP, MYCL, MYG1, MYO10, MYO9B, NABP2, NAPA,
NAPRT, NASP, NBN, NCDN, NDC1, NDUFA3, NDUFB1, NDUFS2, NDUFS3, NDUFV1, NEIL1, NEURL4, NF2, NFYA, NGDN, NGRN, NIPAL1, NOLC1, NOP2, NOP56, NOPCHAP1, NPAT, NPIPB2, NRBF2, NSD3,
NUCLEOLIN, NUP42, NUTF2, NWD1, OARD1, OCEL1, OMA1, OSCAR, OSGEP, PAF1, PAQR4, PARP2, PARP8, PCLAF, PCM1, PCNX4, PFAS, PGAP4, PGK1, PHACTR4, PHB2, PICK1, PIWIL2, PKMYT1, PKP2,
PLA2G4C, PLD3, PLEKHA6, PLEKHM3, PLK3, PLPP5, PMM2, PNKP, PNRC2, POC1B, POLG, POLK, POLR1B, PPAN, PPME1, PPP1R11, PPP1R12B, PPP2R3B, PRELID1, PRKAR1A, PRP4K, PRPF3, PRPF38B, PSMA2, PSMA4,
PSMB1, PSMB7, PSMD8, PSMD9, PSMF1, PUS1, PWWP2A, RAB24, RABGEF1, RABIF, RACK1, RAE1, RALB, RBM18, RBM3, RBM6, RER1, REXO5, RGL1, RHBDD1, RHEBL1, RLIG1, RMI1, RNF10, RNF20,
RNF216, ROPN1L, RPA2, RPL10, RPL24, RPL29, RPL7L1, RPLP0, RPS15, RPS17, RPS26, RPS27L, RPS3A, RPS6KB1, RPS7, RRS1, RSBN1L, RSRP1, RUFY1, RUVBL2, S100A6, SAE1, SAMD12, SAMD4B, SAR1B,
SC5D, SCAI, SCAMP1, SCAMP2, SCYL2, SDCBP2, SDHAF1, SEC24C, SEC31A, SELENOW, SERP1, SERTAD3, SFXN5, SGF29, SGTB, SH2B1, SH3BGRL2, SIKE1, SKA1, SKA3, SKP1, SLC25A23, SLC25A39, SLC25A42, SLC25A45,
SLC26A2, SLC35A3, SLC35E4, SLC35H1, SLC49A4, SLC4A1AP, SLC52A3, SMC3, SMG9, SNX29, SOCS2, SOD2, SP3, SRRM2, SRRT, SRSF2, SS18, STAP2, STXBP3, SUPT7L, SURF6, SYF2, SYN2, TARS2, TBL3,
TBP, TCP1, TEDC1, TEN1, TENT4A, THAP2, THNSL1, THUMPD1, TIGD4, TIMM22, TIPARP, TLN1, TM2D3, TM9SF1, TMED4, TMEM102, TMEM126A, TMEM170A, TMEM192, TMEM259, TMEM39A, TMEM50A, TMEM70, TMEM9B, TMOD3,
TOB2, TOMM5, TP53, TPD52, TPD52L2, TRABD2A, TRAPPC1, TRAPPC6A, TRAPPC8, TRIM2, TRIM37, TRIP11, TRMO, TRMT44, TSPAN31, TSPAN8, TSPYL4, TSR1, TTC13, TTC14, TTC17, TTC31, TTC7A, TUBD1, TUBGCP6,
TUFM, UBAP2L, UBE2L6, UBLCP1, UGGT1, USE1, USO1, USP42, VAMP1, VARS2, VILL, VPS26C, VPS39, VRK2, VRK3, VTA1, WASF2, WBP2, WDR41, WDR53, WDR74, WDR89, WHR1, WIPF2, WRAP53,
XPO1, XXYLT1, YBX1, YJU2, YTHDF2, ZBED11, ZBTB26, ZBTB48, ZCCHC2, ZCCHC9, ZFC3H1, ZNF107, ZNF3, ZNF33A, ZNF391, ZNF394, ZNF428, ZNF451, ZNF473, ZNF484, ZNF581, ZNF600, ZNF77, ZNF830, ZSCAN20,
ZSWIM4
